Organism: Drosophila melanogaster
Source: Alliance of Genome Resources disease annotations
Evidence codes: IEA electronic annotation

Associated genes (1):
- RpL35A (Ribosomal protein L35A): implicated via orthology, IEA based on RPL35A (Hsa)

Disease: Diamond-Blackfan anemia 5
A Diamond-Blackfan anemia that has material basis in heterozygous mutation in the RPL35A gene on chromosome 3q29.
Identifier: DOID:0111883
Synonyms: DBA5; RPL35A-RELATED CONDITION; RPL35A-related Diamond-Blackfan anemia
Parent terms: is a autosomal dominant disease; is a Diamond-Blackfan anemia
